Gene set: Intellectual disability-seizures-hypophosphatasia-ophthalmic-skeletal anomalies syndrome ORPHA:369837
Species: Homo sapiens
Database: Enrichr library Orphanet Augmented 2021
Set type: genes associated with a disease
Resource: http://www.orphadata.org/

Genes (101):
- C11orf24 (chromosome 11 open reading frame 24)
- AAR2 (AAR2 splicing factor)
- SLC39A1 (solute carrier family 39 member 1)
- YIF1A (Yip1 interacting factor homolog A, membrane trafficking protein)
- G6PC3 (glucose-6-phosphatase catalytic subunit 3)
- TM9SF1 (transmembrane 9 superfamily member 1)
- DAP (death associated protein)
- GANAB (glucosidase II alpha subunit)
- TCTN3 (tectonic family member 3)
- MYDGF (myeloid derived growth factor)
- PIGU (phosphatidylinositol glycan anchor biosynthesis class U)
- ALG3 (ALG3 alpha-1,3- mannosyltransferase)
- CHID1 (chitinase domain containing 1)
- LMAN2 (lectin, mannose binding 2)
- IFRD2 (interferon related developmental regulator 2)
- ERGIC3 (ERGIC and golgi 3)
- NUCB1 (nucleobindin 1)
- GRN (granulin precursor)
- AAMP (angio associated migratory cell protein)
- SLC39A13 (solute carrier family 39 member 13)
- CLPTM1 (CLPTM1 regulator of GABA type A receptor forward trafficking)
- ISOC2 (isochorismatase domain containing 2)
- NAGLU (N-acetyl-alpha-glucosaminidase)
- MLF2 (myeloid leukemia factor 2)
- HM13 (histocompatibility minor 13)
- TMX2 (thioredoxin related transmembrane protein 2)
- TM9SF4 (transmembrane 9 superfamily member 4)
- GORASP2 (golgi reassembly stacking protein 2)
- SLC35C1 (solute carrier family 35 member C1)
- YIPF3 (Yip1 domain family member 3)
- EIF6 (eukaryotic translation initiation factor 6)
- ADRM1 (ADRM1 26S proteasome ubiquitin receptor)
- DOLK (dolichol kinase)
- ARHGDIA (Rho GDP dissociation inhibitor alpha)
- PIGT (phosphatidylinositol glycan anchor biosynthesis class T)
- NCLN (nicalin)
- SUMF2 (sulfatase modifying factor 2)
- DPAGT1 (dolichyl-phosphate N-acetylglucosaminephosphotransferase 1)
- MOGS (mannosyl-oligosaccharide glucosidase)
- SEC13 (SEC13 homolog, nuclear pore and COPII component)
- ZFPL1 (zinc finger protein like 1)
- NCSTN (nicastrin)
- COASY (Coenzyme A synthase)
- SLC39A7 (solute carrier family 39 member 7)
- MPDU1 (mannose-P-dolichol utilization defect 1)
- SRPRA (SRP receptor subunit alpha)
- MRPL38 (mitochondrial ribosomal protein L38)
- PPIB (peptidylprolyl isomerase B)
- PRKCSH (PRKCSH beta subunit of glucosidase II)
- GMPPA (GDP-mannose pyrophosphorylase A)
- RNPEP (arginyl aminopeptidase)
- THAP4 (THAP domain containing 4)
- SLC35B2 (solute carrier family 35 member B2)
- SLC4A2 (solute carrier family 4 member 2)
- PEMT (phosphatidylethanolamine N-methyltransferase)
- POLDIP2 (DNA polymerase delta interacting protein 2)
- MRPS2 (mitochondrial ribosomal protein S2)
- ACP2 (acid phosphatase 2, lysosomal)
- SURF4 (surfeit 4)
- GSS (glutathione synthetase)
- TEX261 (testis expressed 261)
- COPS7A (COP9 signalosome subunit 7A)
- ATRAID (all-trans retinoic acid induced differentiation factor)
- SEC61A1 (SEC61 translocon subunit alpha 1)
- RPN1 (ribophorin I)
- TMEM214 (transmembrane protein 214)
- SLC35A2 (solute carrier family 35 member A2)
- BSG (basigin (Ok blood group))
- MAN1B1 (mannosidase alpha class 1B member 1)
- RAB1B (RAB1B, member RAS oncogene family)
- ATP6AP1 (ATPase H+ transporting accessory protein 1)
- RPN2 (ribophorin II)
- SDF4 (stromal cell derived factor 4)
- GBA1 (glucosylceramidase beta 1)
- GPS1 (G protein pathway suppressor 1)
- ADAM15 (ADAM metallopeptidase domain 15)
- FAM234A (family with sequence similarity 234 member A)
- CD151 (CD151 molecule (Raph blood group))
- DDOST (dolichyl-diphosphooligosaccharide--protein glycosyltransferase non-catalytic subunit)
- MANBAL (mannosidase beta like)
- TMED1 (transmembrane p24 trafficking protein 1)
- HACL2 (2-hydroxyacyl-CoA lyase 2)
- AUP1 (AUP1 lipid droplet regulating VLDL assembly factor)
- LMF2 (lipase maturation factor 2)
- TMEM115 (transmembrane protein 115)
- ELOVL1 (ELOVL fatty acid elongase 1)
- ERAL1 (Era like 12S mitochondrial rRNA chaperone 1)
- P4HB (prolyl 4-hydroxylase subunit beta)
- TMEM147 (transmembrane protein 147)
- KDELR2 (KDEL endoplasmic reticulum protein retention receptor 2)
- TUFM (Tu translation elongation factor, mitochondrial)
- GPAA1 (glycosylphosphatidylinositol anchor attachment 1)
- TMEM109 (transmembrane protein 109)
- SLC52A2 (solute carrier family 52 member 2)
- PLOD3 (procollagen-lysine,2-oxoglutarate 5-dioxygenase 3)
- TMED9 (transmembrane p24 trafficking protein 9)
- SCAMP3 (secretory carrier membrane protein 3)
- TMEM184B (transmembrane protein 184B)
- RNF26 (ring finger protein 26)
- COPG1 (coat protein complex I subunit gamma 1)
- TMEM179B (transmembrane protein 179B)
